Organism: Homo sapiens
Source: DisGeNET, all sources
Class: Disease or Syndrome

Score below 0.1, mostly text-mined (6):
PAX6, ICAM1, TGFBI, VCAM1, KCNQ1OT1, PPP1R2C

Disease: Keratopathy
UMLS: C0235270
